GO term: phosphatidylcholine biosynthetic process
Species: Dictyostelium discoideum
Database: Gene Ontology annotations
Description: The chemical reactions and pathways resulting in the formation of phosphatidylcholines, any of a class of glycerophospholipids in which the phosphatidyl group is esterified to the hydroxyl group of choline.
Identifier: GO:0006656
Synonyms: phosphatidylcholine anabolism; phosphatidylcholine biosynthesis; phosphatidylcholine formation; phosphatidylcholine synthesis
Parent terms: is a phosphatidylcholine metabolic process; is a glycerophospholipid biosynthetic process
Child terms with annotated genes: CDP-choline pathway (1)
Aspect: biological process
Evidence codes: IBA biological aspect of ancestor; IEA electronic annotation; ISS sequence or structural similarity

Genes annotated directly (6):
- pemtA (phosphatidylethanolamine N-methyltransferase): involved in, IEA; IBA
- DDB_G0288315 (transmembrane protein): involved in, IBA
- DDB_G0272678 (hypothetical protein): involved in, IBA; IEA
- pemtB (phosphatidylethanolamine N-methyltransferase): involved in, IEA; IBA
- DDB_G0290229 (cholinephosphate cytidylyltransferase): acts upstream of or within, ISS
- DDB_G0275521 (hypothetical protein): involved in, IBA
